Organism: Homo sapiens
Source: Enrichr library lncHUB lncRNA Co-Expression
Set type: genes whose expression correlates most with the named gene across public RNA-seq samples
Resource: https://amp.pharm.mssm.edu/lnchub/

Genes (100):
ABCC3, ABHD17C, ACBD3, ADAM15, ADAM8, ADAM9, ALDH3B1, ANXA10, AP1S3, ASPH, B3GNT7, BCL9L, C1GALT1, CAPN2, CAPN8, CASP10, CASP4, CASP8, CCNJL, CD2AP, CD55, CDC42EP1, CDCP1, CGN, CLDN18,
CREB3L1, CTSE, CXCL16, DNAH2, DPY19L1, EML4, ERO1A, FA2H, FAM120A, FGD6, FUT2, GALNT3, GORASP2, GPRC5A, ICAM1, IL15RA, INAVA, ITGA2, ITGB4, ITPR3, KCNK1, KDELR3, KPNA7, LAD1, LAMB3,
LIPH, LPCAT1, LSR, LYN, MAL2, MALL, MAP3K21, MCU, MICAL2, MROH6, MST1R, MUC1, MUC5AC, MYRF, NAPSA, OSMR, PHLDA2, PLA2G10, PLAUR, PLEC, QSOX1, RHOF, RNF145, ROS1, S100A10,
SACK1E, SACK1H, SBNO2, SDR16C5, SEC24A, SEC24D, SEL1L3, SFTA2, SFTPB, SGPP2, SMURF1, SP140L, TAGLN2, TMC5, TMEM120B, TMEM92, TNFRSF10A, TNFRSF11A, TOR4A, TRNP1, VSIG1, XAGE1A, XAGE1B, XKR9, ZDHHC9

Set: AFAP1-AS1
